hereditary systemic amyloidosis 1
Rattus norvegicus, Alliance of Genome Resources disease annotations

An amyloidosis that is characterized by a loss of sensation in the extremities, cardiomyopathy, nephropathy, vitreous opacities, and CNS amyloidosis resulting from abnormal deposits of amyloid protein in the body's organs and tissues and has material basis in autosomal dominant inheritance of mutations in the TTR gene.

Identifier: DOID:0050638
Synonyms: amyloidogenic transthyretin amyloidosis; ATTR amyloidosis; ATTRm amyloidosis; Corino de Andrade's disease; familial transthyretin amyloidosis; familial transthyretin cardiac amyloidosis
Parent terms: is a autosomal dominant disease; is a heart disease; is a Familial Amyloid Polyneuropathies
Evidence codes: IEA electronic annotation

Associated genes (1):
- Ttr (transthyretin): implicated via orthology, IEA based on TTR (Hsa), Ttr (Mmu)
